Set: Hereditary late-onset Parkinson disease ORPHA:411602
Species: Homo sapiens
Database: Enrichr library Orphanet Augmented 2021
Set type: genes associated with a disease
Resource: http://www.orphadata.org/

Genes (106):
- DMXL2 (Dmx like 2)
- IPO8 (importin 8)
- IGF2R (insulin like growth factor 2 receptor)
- SKIC3 (SKI3 subunit of superkiller complex)
- RALGAPB (Ral GTPase activating protein non-catalytic subunit beta)
- BMP2K (BMP2 inducible kinase)
- CAPRIN1 (cell cycle associated protein 1)
- FAM120A (family with sequence similarity 120 member A)
- ADAM9 (ADAM metallopeptidase domain 9)
- ATP13A3 (ATPase 13A3)
- USP32 (ubiquitin specific peptidase 32)
- FKBP15 (FKBP prolyl isomerase family member 15)
- SEL1L (SEL1L adaptor subunit of SYVN1 ubiquitin ligase)
- WDR11 (WD repeat domain 11)
- TRAPPC11 (trafficking protein particle complex subunit 11)
- GIGYF2 (GRB10 interacting GYF protein 2)
- ZMYM4 (zinc finger MYM-type containing 4)
- ANKIB1 (ankyrin repeat and IBR domain containing 1)
- RANBP2 (RAN binding protein 2)
- VPS35 (VPS35 retromer complex component)
- FKTN (fukutin)
- UBE3C (ubiquitin protein ligase E3C)
- CLTC (clathrin heavy chain)
- FAM91A1 (family with sequence similarity 91 member A1)
- CPD (carboxypeptidase D)
- USP9X (ubiquitin specific peptidase 9 X-linked)
- ATRN (attractin)
- WASHC2A (WASH complex subunit 2A)
- TRAPPC8 (trafficking protein particle complex subunit 8)
- ASCC3 (activating signal cointegrator 1 complex subunit 3)
- ANKFY1 (ankyrin repeat and FYVE domain containing 1)
- EEA1 (early endosome antigen 1)
- PIK3R4 (phosphoinositide-3-kinase regulatory subunit 4)
- TAOK1 (TAO kinase 1)
- HEATR5A (HEAT repeat containing 5A)
- SNCA (synuclein alpha)
- ARFGEF1 (ARF guanine nucleotide exchange factor 1)
- FNDC3A (fibronectin type III domain containing 3A)
- RNF20 (ring finger protein 20)
- UBR5 (ubiquitin protein ligase E3 component n-recognin 5)
- PDCD6IP (programmed cell death 6 interacting protein)
- IQGAP1 (IQ motif containing GTPase activating protein 1)
- SPAG9 (sperm associated antigen 9)
- WNK1 (WNK lysine deficient protein kinase 1)
- ASXL2 (ASXL transcriptional regulator 2)
- CRYBG3 (crystallin beta-gamma domain containing 3)
- COPB2 (coat protein complex I subunit beta 2)
- AFF4 (ALF transcription elongation factor 4)
- WDFY3 (WD repeat and FYVE domain containing 3)
- TASOR (transcription activation suppressor)
- ATP6V1A (ATPase H+ transporting V1 subunit A)
- DIP2B (DIP2 acetate--CoA ligase B (putative))
- WASHC5 (WASH complex subunit 5)
- ANKRD50 (ankyrin repeat domain 50)
- EXOC1 (exocyst complex component 1)
- EPG5 (ectopic P-granules 5 autophagy tethering factor)
- KIDINS220 (kinase D interacting substrate 220)
- UBR3 (ubiquitin protein ligase E3 component n-recognin 3)
- GBA1 (glucosylceramidase beta 1)
- STAG1 (STAG1 cohesin complex component)
- SETX (senataxin)
- CANX (calnexin)
- GNS (glucosamine (N-acetyl)-6-sulfatase)
- WASHC4 (WASH complex subunit 4)
- USP34 (ubiquitin specific peptidase 34)
- ATP2C1 (ATPase secretory pathway Ca2+ transporting 1)
- ARFGEF2 (ARF guanine nucleotide exchange factor 2)
- DYNC1H1 (dynein cytoplasmic 1 heavy chain 1)
- DNAJC13 (DnaJ heat shock protein family (Hsp40) member C13)
- ANKRD17 (ankyrin repeat domain 17)
- TRIO (trio Rho guanine nucleotide exchange factor)
- STRN (striatin)
- ZFYVE26 (zinc finger FYVE-type containing 26)
- PICALM (phosphatidylinositol binding clathrin assembly protein)
- ECPAS (Ecm29 proteasome adaptor and scaffold)
- TRIP12 (thyroid hormone receptor interactor 12)
- BLTP2 (bridge-like lipid transfer protein family member 2)
- UGGT1 (UDP-glucose glycoprotein glucosyltransferase 1)
- COPA (coat protein complex I subunit alpha)
- AKAP11 (A-kinase anchoring protein 11)
- EIF4G1 (eukaryotic translation initiation factor 4 gamma 1)
- TMEM131 (transmembrane protein 131)
- CEP170 (centrosomal protein 170)
- AP1G1 (adaptor related protein complex 1 subunit gamma 1)
- ATP7A (ATPase copper transporting alpha)
- EDEM3 (ER degradation enhancing alpha-mannosidase like protein 3)
- VPS41 (VPS41 subunit of HOPS complex)
- HUWE1 (HECT, UBA and WWE domain containing E3 ubiquitin protein ligase 1)
- CNOT1 (CCR4-NOT transcription complex subunit 1)
- STAM2 (signal transducing adaptor molecule 2)
- LRRK2 (leucine rich repeat kinase 2)
- USP24 (ubiquitin specific peptidase 24)
- PIKFYVE (phosphoinositide kinase, FYVE-type zinc finger containing)
- CHD8 (chromodomain helicase DNA binding protein 8)
- TPR (translocated promoter region, nuclear basket protein)
- HDLBP (high density lipoprotein binding protein)
- RAB3GAP1 (RAB3 GTPase activating protein catalytic subunit 1)
- ARHGEF11 (Rho guanine nucleotide exchange factor 11)
- RPS6KC1 (ribosomal protein S6 kinase C1)
- ATP10D (ATPase phospholipid transporting 10D (putative))
- FNDC3B (fibronectin type III domain containing 3B)
- AP3B1 (adaptor related protein complex 3 subunit beta 1)
- ZNF106 (zinc finger protein 106)
- EIF3A (eukaryotic translation initiation factor 3 subunit A)
- ZFYVE16 (zinc finger FYVE-type containing 16)
- HECTD1 (HECT domain E3 ubiquitin protein ligase 1)
